Gene list: myocardial infarction
Species: Homo sapiens
Database: Harmonizome dataset HPO Gene-Disease Associations
Description: Xref MGI. (Human Disease Ontology, DOID_5844)
Link: http://compbio.charite.de/hpoweb/showterm?id=HP:0001658
Set type: phenotype
Association: gene-phenotype associations by mapping disease genes to disease phenotypes
Measurement: association by data aggregation

Genes (11):
- LMNA (lamin A/C)
- MYH9 (myosin heavy chain 9)
- LPL (lipoprotein lipase)
- CYP27A1 (cytochrome P450 family 27 subfamily A member 1)
- GLA (galactosidase alpha)
- SH2B3 (SH2B adaptor protein 3)
- CBS (cystathionine beta-synthase)
- ABCC6 (ATP binding cassette subfamily C member 6)
- ABCA1 (ATP binding cassette subfamily A member 1)
- JAK2 (Janus kinase 2)
- ENPP1 (ectonucleotide pyrophosphatase/phosphodiesterase 1)
